PAX3 human tf ARCHS4 coexpression
Homo sapiens, Enrichr library ARCHS4 TFs Coexp

Set type: genes whose expression correlates most with the named gene across public RNA-seq samples
Resource: http://amp.pharm.mssm.edu/archs4

Genes (299):
ABCB6, AC005776.1, AC006116.27, AC007325.4, AC021876.4, ACKR3, ACTG1, ADGRB3, ADGRL3, ADGRV1, AGPAT4, AK4, AL590762.10, ANKFN1, ANKRD6, ARHGAP21, ARMC6, ARMCX3, ATF6, ATXN10, AUTS2, BAZ1B, BBS2, BCHE, BCL7C,
BMPR1A, BMPR1B, BNIP3, BOD1L1, BTF3L4P2, CA14, CACHD1, CALD1, CAMSAP1, CATSPERE, CBY1, CCDC102B, CCDC140, CCNG1, CCNL2, CDC42EP4, CDH2, CDH6, CDK17, CDK6, CDO1, CDON, CEP55, CHD7, CHL1,
CKB, CLEC3A, CLK4, CLUHP10, CNN3, CNTFR, CORO1C, CRB2, CRISPLD1, CSMD3, CTC-412M14.5, CTC-535M15.1, CTNNB1, CYP26B1, DACH1, DBN1, DDX5, DENND1A, DEPDC5, DIS3L2, DLL1, DNAJC28, DSCC1, DST, DTWD1,
ECI2, EDA2R, EDNRB, EFNB2, ELMO2P1, ENAH, EPHA3, EPHB2, FAM181A, FAS, FAT3, FAT4, FBXO21, FGFBP3, FIGN, FSCN2, FZD10, FZD3, GGTLC3, GLIS3, GLO1, GNG2, GPM6B, GREB1L, GRIA1,
GSTA4, GTF2H2C_2, HECTD2, HNRNPA1P14, HS3ST3B1, IDI1, IFT81, IFT88, IGDCC3, IGDCC4, IGFBPL1, IRX1, ITGB8, ITSN1, JAG1, KCNAB3, KCNK10, KDM5B, KIF1B, KIF27, KIRREL2, KLHDC8A, KRT8P47, LMO1, LRP4,
LRPPRC, LRRC37A14P, LRRC4C, LRRC63, LYPD1, MACIR, MAGED1, MAGED2, MAP2K5, MAPK10, MEGF10, MEIS3, METTL13, MFF, MFSD8, MID1, MPDZ, MSMO1, MTMR2, MYCBP, MYCL, MYEF2, MYO16, N4BP2L2, NCAN,
NCKAP5, NDNF, NES, NHS, NHSL1, NONO, NOS2, NPAS3, NR2C1, NSMCE4A, NTRK2, OAZ2, P4HA1, PABPC1L, PARD3B, PATE4, PCDH18, PCDHB2, PCDHGB6, PEG10, PFN2, PHKB, PIN4, PLA2G4A, PLCH1,
PLEKHG1, PLXNA2, PNMA1, POLI, POLR2KP1, PON2, POU3F2, POU3F3, PPP1R12A, PRDM13, PRTG, PSME3IP1, PTMAP1, PTN, PTPN13, PTPRS, PUS7, PXDNL, QKI, RAD17, RANBP17, RARS1P1, RASAL2, RBM5, RCN1,
RCN2, REV3L, RFX3, RFX4, RHOJ, RNASEH1P1, RNF180, RO60, ROBO1, RP11-1070A24.1, RP11-115M14.1, RP11-216N14.5, RP11-225N10.3, RP11-335E14.1, RP11-407P18.1, RP11-420K10.1, RP11-460E7.8, RP11-474L23.3, RP11-55J15.2, RP11-91J3.1, RP11-91P24.1, RP13-210D15.8, RP3-415N12.1, SCML2P2, SCN1A,
SDK2, SEMA5B, SEPTIN11, SEPTIN2, SERINC5, SETBP1, SF3A3P2, SH3BP4, SLC24A5, SLC2A1, SLF2, SMPDL3A, SNRPGP10, SPAG9, SPDYE8, SPDYE9, SRGAP3, ST7L, ST8SIA1, STARD4, STK17A, STOX2, STXBP3, STXBP4, SYT11,
TAGLN3, TCF12, TENM3, TET1, THAP11, TLE1, TMEFF1, TMEM232, TMEM265, TMEM47, TMEM97, TOR1AIP1, TOX3, TRAPPC11, TRIM51, TRIM67, TSPAN18, TSPAN3, TTC3, TTLL13, TTYH1, TUBA1A, TUBB2B, TYR, UFSP2,
UNC5C, USP9Y, VANGL2, VAX1, VIM, WLS, WNT2B, WSB1, WSCD1, XXBAC-B444P24.10, ZBTB14, ZIC1, ZIC2, ZKSCAN1, ZNF284, ZNF33B, ZNF423, ZNF426, ZNF521, ZNF542P, ZNF608, ZNF669, ZNF770, ZNF84
